GO term: azole transmembrane transport
Species: Candida tropicalis MYA-3404
Database: Gene Ontology annotations
Description: The directed movement of azoles, heterocyclic compounds found in many biologically important substances, across a lipid bilayer, across a membrane.
Identifier: GO:0045117
Parent terms: is a transmembrane transport; is a nitrogen compound transport
Aspect: biological process
Evidence codes: IEA electronic annotation

Genes annotated directly (1):
- CTRG_02606 (pleiotropic drug resistance family ABC transporter): acts upstream of or within, IEA
